Gene set: CNOT3
Organism: Homo sapiens
Source: Harmonizome dataset ChEA Transcription Factor Targets
Set type: transcription factor
Association: target gene-transcription factor associations from low-throughput or high-throughput transcription factor functional studies
Measurement: association by data aggregation
CCR4-NOT transcription complex, subunit 3.  (NCBI Entrez Gene Database, 4849)
Link: http://www.ncbi.nlm.nih.gov/gene/4849

Genes (1452):
RPS20, NCBP2, CNOT2, POU4F1, DEFB114, SRRM1, PLEC, TSR3, ZNF385B, HYAL2, USP10, ALDH1L2, ITPKC, CHMP2A, MMAA, DFFB, SRRM2, POLE, UGGT1, RAF1, FBXL4, UBE2O, PPM1G, CASP9, CDC7,
FMNL1, SECISBP2, HMGXB4, TRIM27, SERF1A, RPS17, HMGA2, UBE3A, COL4A2, RABL6, SKIC2, STAM, USF2, MCRIP2, DNAAF19, ATXN7L2, NELFE, MAP1LC3B, HOXD10, SLC36A4, ZBTB22, CA5A, ERCC6L2, GATC, HMGA1,
GPRC5C, KIT, PABIR1, H2BC3, TYW2, MYBL2, ALOXE3, UNC50, ABHD5, DOLPP1, COL27A1, ZNF445, OLIG1, DENR, ESYT2, AAGAB, GSDME, OPN3, SMO, ERO1B, ZMAT3, PRDM16, GLUL, SLC51B, ARMC9,
TM2D3, FOXQ1, YY1, TAC4, ZNF706, ZNF35, DLL1, MRI1, ACOT6, MED22, GMEB2, CCNL2, DUS3L, ECEL1, NBR1, DAXX, H3C10, SNAP23, PRKAB1, TACO1, TARDBP, BCL11A, DOHH, IQSEC3, TCF7,
C1orf50, BCLAF1, SNAI1, DCK, RAI14, H4C11, SUMF1, CEP57, RFC1, CHERP, CHST8, FOXD2, NR1D2, PIGY, CUL5, ATAD2B, SASH3, FBXL15, COX6A1, PER2, MTNAP1, SNX9, PARD3, ARMC6, CBX8,
CNNM2, GID4, FAM13B, PAQR9, CHGB, RDX, ZMYND19, NATD1, DIPK2A, SNAI3, FKBP10, TMED10, GGA2, BCOR, FRMD6, PIK3R2, PITHD1, LSM11, SLC2A8, TBCK, NIPBL, ARGLU1, TMPRSS11E, SH3RF1, CCNE2,
NHLRC2, PACS1, SKI, GFRA4, KIF26B, MAP3K21, PGR, IFFO1, CCN2, SHFL, GCAT, MIA3, RBMX, NCOA5, ELOVL1, GDF6, SLC39A6, ACTR1B, POP5, FARSA, HSD17B8, YARS1, JAK1, C19orf53, TOP6BL,
AIMP1, BRMS1, AP5B1, MAPK1, CTNNAL1, HPDL, POMT1, TPR, ICAM5, CRY1, EXOSC8, CPNE2, FAM76B, POGLUT1, TUSC2, HEATR3, SLC30A5, BICD2, H2AC8, KCNN2, HINT2, KNDC1, ENO1, TRAPPC5, PRELID3B,
KPNA2, FEM1B, RARB, IPO11, ALKBH5, NCAM1, TIPARP, PTGES2, IPO9, PSAT1, UBALD2, GSC, RBKS, KLF4, PTPN5, SEZ6, ISL2, FASN, LOC100652824, DMBT1, FGF3, TIMM50, SPART, MRPL49, OSR2,
SDK2, SIN3A, UNC119, FADS6, SSBP4, EIF4A2, ZNF219, LRRC40, MYO5A, CELF1, EPRS1, PRSS8, ITFG1, RND2, RPL32, WDR47, ALKBH4, LRTM2, BPNT2, ZPR1, ACOT12, SOCS3, CCNE1, TMEM168, C18orf32,
SLC35F5, PITX1, FOXS1, NOTUM, ZNF48, DHX9, GTF2F1, ETF1, SSU72, MSN, NPTXR, MESP2, MOB1B, DHDDS, MYOZ1, MYO10, IER5, DNAJC8, CABP7, CD247, GBX2, MUS81, RASA3, HMGN1, OCLN,
SEBOX, ARRDC2, NDUFS5, LIG4, CNOT7, SWAP70, KHK, TAF12, MAP2K5, TMEM229B, TRA2B, SLC35A5, SEMA6C, RPL7A, LONP1, GNPDA1, OR52I2, UST, MIPEP, ANO6, HOXC12, ERAL1, POLR2H, RWDD1, CAPN7,
RCAN2, CHCHD1, PERP, DVL1, VARS2, ZFP36L2, RAB6A, TSLIG3C, ROR2, PLCB3, CFAP20, PDZD8, FBXO46, HOPX, CCSER2, KCNC3, KHSRP, XKR7, DUSP15, TACC2, CCT6A, GORASP2, POLR3D, BABAM2, DRC9,
MED25, PSMA4, SLC25A1, IL16, RAB10, H1-0, GABRA5, DDX20, RPH3AL, CEP135, COL16A1, SMARCB1, ZCCHC3, SREBF1, IARS1, CATSPERZ, TBK1, IKZF3, ZFP3, EIF3H, SERBP1, MAN2A1, TPM4, LMNB2, ZNF655,
UBOX5, TXN, UCK1, NSUN2, ADAMTS20, SLC25A11, GAS2L1, WEE1, DNAJB4, GNB1L, DSTN, PEX2, PTPRG, ARPC5L, DNAJC1, UNC5B, CASR, ETV6, PCDHGA8, RASGRP1, NOTCH2, ZNF646, CLCN2, CNN3, GALNT3,
CGAS, SUOX, TCF3, CLCA2, ZSWIM4, COLGALT2, RAB1B, CEP78, STK17B, CCDC18, SENP8, PCDHB12, H3C1, CHST2, MTCH2, RPL17, SPOCK2, SCN3B, H2BC7, CTRL, CCDC12, SOX1, KRT25, TRIM26, TCF12,
SAMD10, EPB41L5, MAP3K6, QRFPR, CHIT1, NOL7, PTMA, EIF5B, SPTAN1, ALKBH2, SLC35D4, TPK1, NAV2, ATPAF2, HHEX, DDX46, HELLS, HNRNPU, SETD5, PDIK1L, ISCA1, CLOCK, AKR1B1, SCAMP1, KLHL31,
POMGNT2, NDRG3, SKA3, PGP, NUMA1, HNRNPAB, SYT10, AMPD3, ATF5, PTHLH, WNT9B, ASB8, H2BC9, NRTN, NAGS, CCDC69, DGCR8, CDK11B, RBM39, NCKAP5L, GNA14, NDC1, RPL10A, SARAF, INSM2,
UBR1, FAAP100, PM20D2, H2BC12, STAM2, CNBP, SS18L1, RPL35, MTMR4, DALRD3, HMGN2, C1QBP, CDCA4, NSMCE3, ROCK1, SHE, STK25, TTC7A, ARF4, EPHB2, MSI2, CSNK1D, RNF44, ATP13A1, ST3GAL4,
TBC1D24, CPNE1, BMPR2, FLII, TMEM70, KIF13A, MFN1, RANBP1, SLX9, PHLDA3, INSIG2, RHOT1, COL15A1, LNX2, LIX1, CACYBP, H2BC11, FGF18, NHLRC1, BTBD6, SNRPB, DENND1A, BNIP2, NKX2-1, PIK3IP1,
P4HB, SHISA4, RASL10A, AGPAT2, H2BC13, WRAP53, IL6R, TMEM131, LIPT2, HOXA11, RADIL, TOMM20, ZNF428, XRCC2, ZDHHC1, PCGF2, MARS1, EMILIN1, SMPD1, DGKZ, WIPF1, VSX1, SCYL3, VPS36, WAS,
HOXD8, HOXA3, ZBTB1, WDR41, FZR1, PFN1, HYCC1, ARL8B, PAX2, NAT8, FKBP5, H3C8, VWA2, BRCA2, MTO1, KCNMB4, NKX2-4, DTX4, PCDHB11, ODR4, DNM1L, ESRRA, ONECUT1, WDR75, PLA2G2D,
TSPAN4, TMEM11, MTDH, TMEM106C, ZBTB44, AMER2, NOL4, MPND, IGSF8, ACOT2, DUSP26, CMTR1, NTNG2, EPC1, MGAT3, FERD3L, TRAPPC14, KLF5, ATP5IF1, ALG5, RNF26, RAB9B, PRKAR2B, SLK, KIAA2013,
MRE11, YTHDF2, TAL1, PTPRU, MATR3, FANCM, RASIP1, KLRG2, PITPNB, U2SURP, SLC22A3, AKAP1, LRRC24, SAP130, THAP4, ZNF536, DOLK, TP53, PRPH, SNRPA1, TAPBPL, IAH1, PAK1IP1, GTF3C1, DNAJC16,
H2AX, UNG, MTF2, TMEM50A, MRPL12, NSFL1C, LIMK2, PRR3, H2AJ, INHA, HCCS, TOMM22, MIXL1, PGF, S100PBP, ZBTB5, VEZT, PPP3CC, RGP1, DEAF1, DBNDD2, DNAJC2, ENO3, STOML1, BRICD5,
SLC9A8, UTP23, IHH, ADRA2C, RAD54B, BOP1, SLC15A4, ZFYVE16, AMBRA1, TUBB3, PYCR2, PPL, CENPL, DLX3, HPS6, TXNRD3, TXNDC9, CINP, VDAC2, ILKAP, RAB20, ARL1, MPLKIP, TMEM192, KAT2A,
RNASEK, LRWD1, RBM6, PTPN6, SIVA1, SUGP2, C20orf96, SAP30, COL18A1, APBB2, STAT5B, SLC5A2, STAP2, SUMO3, TPCN2, EMC8, TEF, FRYL, CREBL2, ATG3, UBFD1, NDUFA6, GPS1, RAB27B, SDF4,
TSN, SNTB2, PRPF6, CRTAP, RER1, USP13, TAP1, SLC37A1, H4C2, FOXO1, RAVER2, ANKRD13C, GPATCH3, IPMK, TRMT112, POFUT4, PPP1R14B, ONECUT3, CKAP2, LURAP1L, LTB4R, MAP6, TLE4, SMYD2, RNF149,
GSTCD, MECR, E2F7, PRKCZ, LRRC25, OTOP2, UPF1, LRRK2, SYNM, PDSS2, AANAT, COG4, COA8, SRA1, P4HTM, NFYC, PAPSS1, MISO1, ZBTB46, ZFAT, ADPRS, WDR83, RBM12, SLC11A2, RANBP2,
IRAK3, TYR, CERS1, ANKRD54, SLC2A1, HTR7, CIDEB, GDPGP1, NOP2, TMPO, IFRD1, PTPN9, SPON1, KDM2A, SEPHS2, SRD5A1, CREB1, RELA, KMT2B, GOLT1B, ZDHHC14, DERL3, H3C3, VTN, DNAI4,
DSTYK, RCN2, H4C3, RB1CC1, C3orf70, THBS4, ANKRD17, DIAPH1, TTC9, EDC4, CIAO3, PSMC2, UBE2T, ID4, NUP98, LYRM2, SPMIP3, IFIT2, POLR1E, CAAP1, H2AZ1, LYSET, ROGDI, PCDHGA9, ZNF398,
ABTB2, DPP8, THAP2, MRPL52, COX14, EXOC2, ITGB1, CA7, TSSK6, WRNIP1, PSMA3, ANGPTL1, TAS2R31, GALR3, MCM7, PRELID3A, SLC6A2, NAE1, ENKD1, SLC19A2, CD320, CRYBA1, ENPP4, HSPD1, MSH6,
PPIB, TMBIM4, FUBP3, KRT6A, CEP68, P3H1, COX5A, MAP2K2, MEDAG, RPA1, MTRES1, ZFYVE28, MMP15, TNFAIP2, SNTG1, BCL11B, APLN, FAM110B, PSMD7, ELP2, TICRR, ARMC7, ANKIB1, B4GALT3, LRIG2,
NDEL1, DNASE1L2, ADRB2, SCRIB, FSTL4, ORC6, ORMDL3, ZFC3H1, MAFG, FBXO8, RFC4, SLC25A10, DYNLL2, SEH1L, CD83, PCMT1, RBM38, ACTB, CNOT11, IGSF1, VPS35, RPS8, H3C11, H3C6, CTU1,
MIER1, NUDT19, HS3ST3B1, THEM6, NFAT5, ANKRD37, NUP62, PRDX1, MCPH1, NGFR, RNF4, COL4A1, MAP3K4, COMTD1, MTX2, ABLIM2, FLT3, ANKRD10, PPM1K, NOG, KLHDC4, ZRANB2, H2BC17, NR4A2, E2F5,
KDM5B, ARVCF, PPIL3, EIF3A, FUBP1, ATG16L1, RPS2, GOT1, NPTX1, ZNF786, PBX3, CYFIP2, TWSG1, SOX11, MRPS26, PCDHGB7, ADCY2, P3H4, RNF2, TBC1D9, SMARCE1, SMIM15, RXRB, RXFP2, ZNF12,
VPS37A, SGF29, TMEM179, C1QTNF3, UBE2G2, RIPK1, BIRC6, CHML, PTCD1, SALL1, ZNF202, CBFB, H4C4, NKX6-2, SMYD4, PTPN2, FOXC2, AAAS, CD164, DZIP1L, HSD11B2, NADK, PCDHGA11, HHAT, TCP11L2,
H2AC6, PSPH, SLC18A1, FGD6, TMEM245, GNPTG, HMCN1, FAM171B, GSE1, TSSK3, PLEKHM3, GPR137C, NFASC, VLDLR, ACOT1, H3C7, H4C16, PLXNC1, ZDHHC20, UBQLN1, WBP1, EAF2, ADD3, PPP6C, WNT5A,
PRMT2IP, AJUBA, TRIM39, MYO5B, MCOLN1, SCARF2, TSNAX, CREB3L3, HSPE1, LARGE1, UBXN2A, MIEF2, PLK4, CASP14, DSG2, PDIA3, NOL3, PCDHGB4, KCTD18, FASTKD5, GOLPH3, KLF13, OGG1, DESI2, INKA2,
ERI1, PSMB3, FAM185A, SSTR2, NAPRT, NEUROG2, KMT5B, EIF3M, RFK, STAT3, MAP6D1, ALAS1, SNX4, PID1, CMTM4, TRIM59, SART1, RNASEH2B, H2BC4, ZNF416, FBXL7, MRPL57, CIB1, PIGP, ROCK2,
SLC16A14, STRN, H1-1, SPRED1, CD36, CPSF4L, TMEM62, SCCPDH, ZNF451, TCAM1P, UBE2G1, FAM174A, PPP4R3A, MZB1, TFDP1, SNX5, MBP, NUCLEOLIN, EEA1, SFRP2, RCC1, TPRKB, PDLIM2, TYRO3, PTCD2,
CD3G, NRARP, PLOD1, IL17RC, GTF3A, PAIP1, TOMM40, LIPE, OAS1, TMED5, TTC14, ADAMTSL4, LMLN, B4GALNT3, MTUS1, ADSS2, SPAG8, HOMER1, CRTC1, CBLN1, SP5, NANS, KANK4, TIMM21, MTARC2,
HSF4, CAMK2B, PDXP, FOXO3, PSMB9, DOCK4, TIPRL, FDX1, MRO, FAM78A, MICU2, MCHR1, MOCOS, JOSD1, FAM219B, MAN2B1, WDHD1, MAP3K5, SERTAD1, SOCS2, CATSPER2, PREP, ECH1, RFNG, CLDN3,
CCDC88A, OPRD1, PLPP6, CDKN1B, ARPC5, ZNHIT2, HS6ST1, PRDX5, PSMA7, RAB23, STAT1, RPL5, ZNF668, GALNT14, NDUFA13, DNAJC5, MIMS2, IDH2, B3GNT9, DARS2, KLHDC8A, PHACTR4, H3C4, CPSF4, NEFH,
DCLRE1A, ADCY7, FKBP3, MRPL48, CNIH3, USP16, YAP1, TM2D2, RIOX1, HAS3, PPP1R35, TBXA2R, POLR1D, B3GNT1, ITGAV, VRK2, SLC7A7, BACC1, SH3GL1, TWIST2, HSDL1, SMTNL2, ATP5F1C, RPTOR, TXNDC11,
KLHL28, RNPEP, ACSL3, STAG1, SYCP2, CACNA2D3, PSD, FAM241B, NES, AFG3L1P, H4C1, SLC25A29, RPL14, NEBL, GBA2, COQ2, DGAT1, OVOL1, ZNF394, PKHD1, TKT, H4C14, MIEF1, ANKRD33B, BANP,
RAD23B, PFKFB3, WNT10B, SLTM, TRIM7, SLC7A1, PKD1, CAMK2G, OTX1, ZBTB25, NPTX2, CD3D, ZNF438, H2AC7, USP39, GNAS, INSM1, IMPDH1, VPS4B, PXMP2, VCF1, YARS2, ZC3H7A, ATP6V1B2, DENND5B,
PTPN3, USP22, HSF1, ZPBP2, FOXA3, STK38, HSD17B4, APOBEC3B, UBE2L3, NENF, CORO6, H2AC14, PDCD6IP, KIF22, HOXA5, PIGL, COPG2, TRA2A, SOCS4, LDLRAP1, RING1, PAPOLB, COA5, B3GALT6, PCDHA5,
CCDC177, SLC27A2, NRG3, COQ8B, CALM1, CES3, CNOT3, MTVR2, ANKS1A, ARF6, DNAJA1, FNDC3B, B4GALT1, CCDC187, NRXN2, BMPER, ZMIZ1, TLX3, ARIH1, ARC, NCAPD3, ATP6AP2, VAC14, TRADD, ACTG1,
CCDC124, THOC5, GTPBP1, ADAMTS2, COXFA4L3, C12orf57, RPL7, ST14, NLRX1, SESN2, RYBP, APLP2, CDS2, GSPT1, PRRC1, H3C2, MRPL32, C1QL1, H2BP2, PALM2AKAP2, KLHL21, SFN, SMAD7, MGME1, PRPF40B,
XPO6, SLC25A51, JUND, RAB33B, DNAJC19, ARV1, NCOR1, NIF3L1, GRHL3, CXXC4, GAS1, SNU13, FBL, BNC2, INTS12, SAP18, INTS8, HUNK, RHEB, ATG4B, SMIM14, H1-5, EARS2, RBMS2, TIAM2,
SINHCAF, TRMT2A, ARHGDIA, LMO2, CLK1, RECQL, CALM3, NUP43, RDH10, DOCK7, PHKB, NCBP1, PCDHB13, ABHD1, SLC16A3, GTF2A2, SVIL, DNAAF1, FOXF1, RBM7, TOR1AIP2, NLRP10, PTDSS2, SARM1, PMPCB,
WDR20, SCAND1, PAM, UBE2K, SURF2, CDC50A, EIF3F, DENND2D, ING1, MAT2A, YWHAB, PHYHIPL, VPS26B, BAG5, SETDB1, CPE, HECW2, PTEN, ZBTB32, MTHFSD, ST8SIA5, FSTL1, IRX6, ERGIC2, PTPN12,
METTL26, NKD2, GP1BB, RIOK3, CMTM8, TMEM54, FBLN1, SLC35B1, LMX1A, KANSL2, EFTUD2, HNRNPDL, MBLAC2, RPE, RPS19, RPL28, GDF1, DNER, ADPGK, DNAAF2, SP8, H2BC14, ITGB4, ACOT4, CYP2R1,
DNAH5, CYTH1, PCDHGB5, PPM1E, LYPD1, MTMR9, GARS1, ATP10A, KRIT1, SLC10A7, SRM, LSM6, LOC646862, ANKRD49, CYLD, KIN, WASF3, CDC5L, RABEPK, GJC1, CABLES1, TOR1A, TMEM80, LPAR3, UMPS,
RRP1B, VAMP5, MYPOP, PACC1, KCNQ1, ZKSCAN5, ZNF513, PPIA, TRIM65, SOWAHD, ADRM1, H2AC4, NSG1, ANTXR2, DNA2, GMPPB, PTPRE, LETM1, NDUFAF3, ZNF106, MARS2, MPPE1, RNF24, SUB1, TAF11,
KCTD3, CISD1, KCTD5, GGA3, DCTD, PPP3CB, BMP1, H2AC13, SOD2, ZCCHC9, CHAF1A, TNFRSF21, CDH1, TNFAIP8, CYP2S1, ZNF277, AKAP10, TESMIN, ZDHHC5, BRCA1, CFL1, LRRC58, CUL2, SLC5A11, PIP4K2C,
RFFL, ATOX1, CD151, IBA57, MTHFD1L, TXNDC16, MRPS7, RPS15A, PGLS, SS18, PDPR, H2AC12, CABIN1, ENOPH1, USP38, RNF151, KHDRBS1, NUP188, NIPSNAP2, TMCC2, TLL1, ASB6, CTPS1, XYLT1, PSMA2,
DCTN6, IGSF21
